autosomal dominant nonsyndromic deafness 17
Danio rerio, Alliance of Genome Resources disease annotations

An autosomal dominant nonsyndromic deafness that is characterized by postlingual onset with high frequency progressive hearing loss and has material basis in mutation in the MYH9 gene on chromosome 22q12.

Identifier: DOID:0110548
Synonyms: autosomal dominant deafness 17; AUTOSOMAL DOMINANT NONSYNDROMIC HEARING LOSS 17; deafness, autosomal dominant nonsyndromic sensorineural 17; DFNA17; late-onset progressive hereditary hearing impairment due to cochleosaccular degeneration
Parent terms: is a autosomal dominant nonsyndromic deafness; is a MYH-9 related disease
Evidence codes: IEA electronic annotation

Associated genes (2):
- myh9a (myosin, heavy chain 9a, non-muscle): implicated via orthology, IEA based on MYH9 (Hsa)
- myh9b (myosin, heavy chain 9b, non-muscle): implicated via orthology, IEA based on MYH9 (Hsa)
